Organism: Danio rerio
Source: FishEnrichr library GO Biological Process GeneRIF Predicted zscore
Set type: genes predicted for the term from their co-expression with genes already linked to it

Genes (107):
- actn2b (actinin, alpha 2b)
- adgra2 (adhesion G protein-coupled receptor A2)
- ahr2 (aryl hydrocarbon receptor 2)
- akt2 (AKT serine/threonine kinase 2)
- amotl2a (angiomotin like 2a)
- aqp8a.1 (aquaporin 8a, tandem duplicate 1)
- bmp10 (bone morphogenetic protein 10)
- cav1 (caveolin 1)
- cavin1b (caveolae associated protein 1b)
- ccdc80 (coiled-coil domain containing 80)
- cdh2 (cadherin 2, type 1, N-cadherin (neuronal))
- cdh5 (cadherin 5)
- cdon (cell adhesion associated, oncogene regulated)
- col12a1a (collagen, type XII, alpha 1a)
- col12a1b (collagen, type XII, alpha 1b)
- col18a1a (collagen type XVIII alpha 1 chain a)
- creb3l2 (cAMP responsive element binding protein 3 like 2)
- dtnba (dystrobrevin, beta a)
- dusp6 (dual specificity phosphatase 6)
- dysf (dysferlin, limb girdle muscular dystrophy 2B (autosomal recessive))
- egfl7 (EGF like domain multiple 7)
- eng (endoglin)
- epas1b (endothelial PAS domain protein 1b)
- ephb4a (eph receptor B4a)
- ephb4b (eph receptor B4b)
- fbn3 (fibrillin 3)
- fermt2 (FERM domain containing kindlin 2)
- flt1 (fms related receptor tyrosine kinase 1)
- fn1b (fibronectin 1b)
- foxc1a (forkhead box C1a)
- foxc1b (forkhead box C1b)
- foxo4 (forkhead box O4)
- frem1b (Fras1 related extracellular matrix 1b)
- gas6 (growth arrest specific 6)
- gata4 (GATA binding protein 4)
- gata5 (GATA binding protein 5)
- gata6 (GATA binding protein 6)
- gna12a (G protein subunit alpha 12a)
- hapln1a (hyaluronan and proteoglycan link protein 1a)
- heg1 (heart development protein with EGF like domains 1)
- hmcn2 (hemicentin 2)
- hspb7 (heat shock protein family B (small) member 7)
- hspg2 (heparan sulfate proteoglycan 2)
- igf2b (insulin like growth factor 2b)
- il4r.1 (interleukin 4 receptor, tandem duplicate 1)
- il6st (interleukin 6 cytokine family signal transduce)
- inppl1a (inositol polyphosphate phosphatase like 1a)
- itga5 (integrin subunit alpha 5)
- itgb1a (integrin subunit beta 1a)
- jam3b (junctional adhesion molecule 3b)
- kank3 (KN motif and ankyrin repeat domains 3)
- kcnh6a (potassium voltage-gated channel subfamily H member 6a)
- kdm6ba (lysine demethylase 6Ba)
- kdr (kinase insert domain receptor (a type III receptor tyrosine kinase))
- kdrl (kinase insert domain receptor like)
- klf6a (KLF transcription factor 6a)
- krt8 (keratin 8)
- lamb1a (laminin subunit beta 1a)
- ldb3a (LIM domain binding 3a)
- lrp5 (low density lipoprotein receptor-related protein 5)
- ltbp3 (latent transforming growth factor beta binding protein 3)
- macf1a (microtubule actin crosslinking factor 1a)
- mcamb (melanoma cell adhesion molecule b)
- mef2ca (myocyte enhancer factor 2ca)
- meis1b (Meis homeobox 1 b)
- mical2a (microtubule associated monooxygenase, calponin and LIM domain containing 2a)
- mmp15b (matrix metallopeptidase 15b)
- msna (moesin a)
- msrb3 (methionine sulfoxide reductase B3)
- myh10 (myosin, heavy chain 10, non-muscle)
- myo18ab (myosin XVIIIA b)
- myo1cb (myosin Ic, paralog b)
- myo1ea (myosin IEa)
- net1 (neuroepithelial cell transforming 1)
- notch1b (notch receptor 1b)
- nppa (natriuretic peptide A)
- p4ha2 (procollagen-proline, 2-oxoglutarate 4-dioxygenase (proline 4-hydroxylase), alpha polypeptide 2)
- pard6gb (par-6 family cell polarity regulator gamma b)
- plod1a (procollagen-lysine, 2-oxoglutarate 5-dioxygenase 1a)
- plxnb2a.1 (plexin b2a, tandem duplicate 1)
- popdc1 (popeye domain cAMP effector 1)
- popdc2 (popeye domain cAMP effector 2)
- ppp2r3a (protein phosphatase 2, regulatory subunit B'', alpha)
- prdm5 (PR domain containing 5)
- qkia (QKI, KH domain containing, RNA binding a)
- rhoua (ras homolog family member Ua)
- rnf207b (ring finger protein 207b)
- rock2a (rho-associated, coiled-coil containing protein kinase 2a)
- slc20a1b (solute carrier family 20 member 1b)
- slit3 (slit homolog 3 (Drosophila))
- socs3a (suppressor of cytokine signaling 3a)
- sox9a (SRY-box transcription factor 9a)
- spry4 (sprouty homolog 4 (Drosophila))
- tbx5a (T-box transcription factor 5a)
- tgfb2 (transforming growth factor, beta 2)
- tgfb3 (transforming growth factor, beta 3)
- tie1 (tyrosine kinase with immunoglobulin-like and EGF-like domains 1)
- tmem88a (transmembrane protein 88 a)
- tnnt2a (troponin T type 2a (cardiac))
- tpm4a (tropomyosin 4a)
- trpv4 (transient receptor potential cation channel, subfamily V, member 4)
- vclb (vinculin b)
- vgll4b (vestigial-like family member 4b)
- wnt5b (wingless-type MMTV integration site family, member 5b)
- wwtr1 (WW domain containing transcription regulator 1)
- yap1 (Yes1 associated transcriptional regulator)
- zeb1b (zinc finger E-box binding homeobox 1b)

Gene list: regulation of cardiac muscle cell proliferation (GO:0060043)
